GO term: vacuole fusion
Species: Danio rerio
Database: Gene Ontology annotations
Description: Merging of two or more vacuoles, or of vacuoles and vesicles within a cell to form a single larger vacuole.
Identifier: GO:0097576
Parent terms: is a vacuole organization; is a organelle fusion
Child terms with annotated genes: vacuole fusion, non-autophagic (1)
Aspect: biological process
Evidence codes: IBA biological aspect of ancestor

Genes annotated directly (1):
- vps39 (VPS39 subunit of HOPS complex): involved in, IBA

Further genes annotated to more specific terms (1):
ykt6
